Organism: Mus musculus
Source: Gene Ontology annotations
Aspect: biological process
Evidence codes: ISO sequence orthology

Genes annotated directly (1):
- Cxcl13 (C-X-C motif chemokine ligand 13): involved in, ISO

GO term: negative regulation of endothelial cell chemotaxis to fibroblast growth factor
Any process that stops, prevents or reduces the frequency, rate or extent of endothelial cell chemotaxis to fibroblast growth factor.
Identifier: GO:2000545
Parent terms: is a negative regulation of cell chemotaxis to fibroblast growth factor; is a regulation of endothelial cell chemotaxis to fibroblast growth factor; is a negative regulation of endothelial cell chemotaxis
Regulates: negatively regulates endothelial cell chemotaxis to fibroblast growth factor
